# JDP2 (Jun dimerization protein 2)

Organism: Homo sapiens
Source: ChEA3 tissue library, pancreas
Content: genes co-expressed with the factor in samples of this tissue

Co-expressed genes (300):
MEOX1 ZNF362 PLEKHA2 ARHGAP30 CREBBP ITGBL1 DOCK5 PKP4 ARHGDIB RIN3 VAV1 ANO1 CALHM2 PPP1R18 MPRIP SCEL IFI44L CARD11 GPSM3 RAC2 NHERF2 STK10 RGS19 AIF1L CSK
IFNWP19 TAOK3 COTL1 CALHM3 BPI VGLL1 CACNA2D4 SAMHD1 MDFI CALB1 RBMS2 APOL3 CCDC88C P2RY2 ITPK1 BDNF BATF SAMD9L SH3BP1 TMEM256-PLSCR3 ATF6B TET3 ZNF185 SPECC1 CNN2
SAMD9 RALY PTK2B CEACAM3 CFP ARAP3 ZNF385A DDX60L AL034550.1 IER5 PPP1R9B SART1 LPAR5 RBM38 ZYX ACSF2 IKBKE CAPN1 TRIOBP MOB3A GNA15 SH2B2 EHBP1L1 SH3RF3 ING1
RP11-281P11.1 SLC25A37 RASA3 IFI16 RP11-159J3.1 FGD3 PEAR1 NMI PTPN6 ELF5 SIPA1 CTTN BTN3A3 CCRL2 PCED1B TRANK1 GJA5 DISC1 SLC44A2 TTC7A CRYBG1 PARP14 TPO TRBC2 RARG
CNOT3 ZBED2 NAB1 C13orf42 MILR1 GBP1 NINJ2 LPCAT2 EFHD2 DOK3 CTDSPL EPSTI1 OSCAR ARHGEF2 RBL1 STK4 CEP250 TANC1 FAM111A IFNWP2 ARAP2 IKBKGP1 TAF4 DEF6 SELL
MDFIC GAS2L1 PRR5L SYTL3 RP11-686D22.7 KLF2 PLCB3 IKBKG FCHSD2 FAM110A KDM2A PVRIG ITGAM AC009950.1 LGALS9B METRNL GMIP ADAM15 CORO1A PPM1M RNF31 SPI1 PLCD3 ASAP2 SLFN5
ACTN1 OSBPL3 TWF2 ABLIM3 PIK3CG MT-CO1 PYCR2 HOXA7 SLC38A1 ARHGAP23 MYO1F VASP AMIGO2 GRK2 PYCARD ALDH3B1 MAP3K3 MLKL PSTPIP1 ZBTB12 RFTN1 BAZ1A GRK6 FES LYL1
SLC1A7 CEP128 RARA MICALL1 HCLS1 CDA FLI1 SLC48A1 PSMB8 PRRC2A HDAC7 ARHGEF10 SLFN12 OR8R1P FMNL1 PEDS1-UBE2V1 DUSP4 TUBGCP3 MYD88 PRAG1 YBX3 TRIM26 FGR PLEKHO2 MYO9B
OAS1 SYTL4 MN1 OR7E4P IGHE CYTH1 ZNF839 AC005086.3 MFNG RAB8A LPAR1 SOX7 IRAK3 TRIM14 MORC2 PPARG CRIP1 LIG1 PLA2G3 LSP1 DHX16 HSPA12B IFI44 RP11-1166P10.1 TMOD3
NUP62 STYK1 UNC13D ZNFX1 MYO1G CDK2AP2 ARRB1 CASP1 ACSS2 PTPRE ANKS6 SYNE3 FCN1 RP11-240B13.2 PITPNM3 BCL11B NCF2 MAD1L1 CCDC69 NCF4 LRRC25 SEPTIN9 WAS MYH9 FLII
AGPAT1 AP2A1 GIMAP2 AXIN1 EVI2B FYB1 SETD1B MX2 ABI3 CAPG TCF19 HNRNPA3P6 LIMK1 TRIM38 MTMR14 BCL2L1 PSTPIP2 TYROBP OR4V1P NOTCH2NLA RP11-989E6.13 TASL STK38 REST TGFB1
BANP DUXAP2 SLA ZNF341 SAMD10 C11orf21 PACS1 LIMD2 RNF166 ANP32B SIGLEC9 ELF4 S100P GATAD2A LASP1 LY6E PPDPF GIMAP1 FCGR3A AKNA RHOF ARHGAP9 CALHM6 SP110 EVI2A
